Organism: Homo sapiens
Source: HGNC gene groups

Members (7):
SFN, YWHAB, YWHAE, YWHAG, YWHAH, YWHAQ, YWHAZ

Gene group: 14-3-3 phospho-serine/phospho-threonine binding proteins (YWHA)
14-3-3 proteins are a family of conserved regulatory molecules that are expressed in all eukaryotic cells. 14-3-3 proteins have the ability to bind a multitude of functionally diverse signaling proteins, including kinases, phosphatases, and transmembrane receptors. More than 200 signaling proteins have been reported as 14-3-3 ligands.  The name 14-3-3 refers to the particular elution and migration pattern of these proteins on DEAE -cellulose chromatography and starch-gel electrophoresis. The 14-3-3 proteins eluted in the 14th fraction of bovine brain homogenate and were found on positions 3.3 of subsequent electrophoresis by Moore and Perez (1967).  Elevated amounts of 14-3-3 proteins are found in the cerebrospinal fluid of patients with Creutzfeldt-Jakob disease.
Identifier: HGNC group 1053
